# GOBP_CELL_JUNCTION_MAINTENANCE

Organism: Mus musculus
Source: MSigDB 2026.2.Mm, GO biological process

cell junction maintenance

Members (88):
Tanc2, Shank2, C1ql4, Cadm1, Cd177, Shank3, Nrxn1, Prickle1, Pclo, Dlg2, Kirrel1, Mpp2, Ophn1, Itgb3, Pkp2, Pkp1, Dgkz, Shroom2, Hspa8, C1qtnf3, Mtss1, Rims2, Git1, Tjp1, F2rl1,
Syngap1, Cldn1, Dlg1, Ppfia2, Dipk1c, Cntnap2, Afdn, Arf6, Adgrb3, C1ql1, Plekha7, Erc1, F2r, Bsn, Inava, Fermt2, Prtn3, Dlg3, Cldn3, Cbln1, Adgrl3, C1ql3, L1cam, Magi2, Rab3a,
Cbln2, Mpz, Cbln3, Plxna4, Cbln4, Sema3a, Itgb1, Ctbp2, Rims1, Csmd2, Whrn, Dsc1, Cntnap1, Appl1, Erc2, Shank1, Prickle2, Dsp, Psd, Sdf4, Lypd10, Vdr, C1ql2, Grn, Epb41l3,
Sort1, Kifc3, Nlgn1, Rims3, Dlgap1, Csf1r, Rapsn, Dlg4, Camsap3, Pard6a, Ctnnd2, Rimbp2, Lypd11

Exact source: GO:0034331
